Organism: Homo sapiens
Source: Enrichr library Virus-Host PPI P-HIPSTer 2020
Set type: human proteins that interact, or are predicted to interact, with a virus or viral protein
Resource: http://phipster.org/

Genes (28):
- YWHAB (tyrosine 3-monooxygenase/tryptophan 5-monooxygenase activation protein beta)
- STAT1 (signal transducer and activator of transcription 1)
- APP (amyloid beta precursor protein)
- BAG3 (BAG cochaperone 3)
- SRC (SRC proto-oncogene, non-receptor tyrosine kinase)
- SFN (stratifin)
- EXO1 (exonuclease 1)
- VHL (von Hippel-Lindau tumor suppressor)
- BRCA1 (BRCA1 DNA repair associated)
- GSK3B (glycogen synthase kinase 3 beta)
- YWHAQ (tyrosine 3-monooxygenase/tryptophan 5-monooxygenase activation protein theta)
- YWHAG (tyrosine 3-monooxygenase/tryptophan 5-monooxygenase activation protein gamma)
- GRB2 (growth factor receptor bound protein 2)
- YWHAE (tyrosine 3-monooxygenase/tryptophan 5-monooxygenase activation protein epsilon)
- AHCY (adenosylhomocysteinase)
- ESR1 (estrogen receptor 1)
- RBL2 (RB transcriptional corepressor like 2)
- PKM (pyruvate kinase M1/2)
- ATM (ATM serine/threonine kinase)
- CTNNB1 (catenin beta 1)
- YWHAH (tyrosine 3-monooxygenase/tryptophan 5-monooxygenase activation protein eta)
- RB1 (RB transcriptional corepressor 1)
- YWHAZ (tyrosine 3-monooxygenase/tryptophan 5-monooxygenase activation protein zeta)
- PCK1 (phosphoenolpyruvate carboxykinase 1)
- RBL1 (RB transcriptional corepressor like 1)
- PCNA (proliferating cell nuclear antigen)
- STAT3 (signal transducer and activator of transcription 3)
- PAICS (phosphoribosylaminoimidazole carboxylase and phosphoribosylaminoimidazolesuccinocarboxamide synthase)

Set: Macacine alphaherpesvirus 1 tegument host shutoff protein (gene: UL41)
